Disease: Treacher Collins syndrome 1
Species: Xenopus laevis
Database: Alliance of Genome Resources disease annotations
Description: A Treacher Collins syndrome that has material basis in heterozygous mutation in the 'treacle' gene (TCOF1) on chromosome 5q32.
Identifier: DOID:0080789
Synonyms: TCOF1-RELATED CONDITION; TCOF1-RELATED DISORDERS; TCS1
Parent terms: is a Treacher Collins syndrome
Evidence codes: IEA electronic annotation

Associated genes (1):
- tcof1.S (Treacher Collins-Franceschetti syndrome 1 S homeolog): implicated via orthology, IEA based on TCOF1 (Hsa)
